negative regulation of glucocorticoid secretion
Gallus gallus, Gene Ontology annotations

Any process that stops, prevents or reduces the frequency, rate or extent of glucocorticoid secretion.

Identifier: GO:2000850
Parent terms: is a negative regulation of corticosteroid hormone secretion; is a regulation of glucocorticoid secretion
Regulates: negatively regulates glucocorticoid secretion
Aspect: biological process
Evidence codes: IEA electronic annotation

Genes annotated directly (1):
- CRY2 (cryptochrome circadian regulator 2): involved in, IEA
